GO term: oxidoreductase activity, acting on the CH-CH group of donors, NAD or NADP as acceptor
Species: Pseudomonas aeruginosa PAO1
Database: Gene Ontology annotations
Description: Catalysis of an oxidation-reduction (redox) reaction in which a CH-CH group acts as a hydrogen or electron donor and reduces NAD or NADP.
Identifier: GO:0016628
Parent terms: is a oxidoreductase activity, acting on the CH-CH group of donors
Child terms with annotated genes: dihydropyrimidine dehydrogenase (NAD+) activity (2); 2,4-dienoyl-CoA reductase (NADPH) activity (3); UDP-N-acetylmuramate dehydrogenase activity (1); enoyl-[acyl-carrier-protein] reductase [NAD(P)H] activity (2); precorrin-6A reductase activity (1); 2,3-dihydroxy-2,3-dihydro-p-cumate dehydrogenase activity (2); trans-2-enoyl-CoA reductase (NADPH) activity (1); citronellyl-CoA dehydrogenase activity (2); precorrin-2 dehydrogenase activity (1); acryloyl-CoA reductase (NADPH) activity (1); trans-2-enoyl-CoA reductase (NADH) activity (1); RNA dihydrouridine synthase activity (4)
Aspect: molecular function
Evidence codes: IBA biological aspect of ancestor; IEA electronic annotation

Genes annotated directly (5):
- bdhA (3-hydroxybutyrate dehydrogenase): enables, IBA
- PA1648 (oxidoreductase): enables, IEA
- PA2197 (hypothetical protein): enables, IEA
- PA3507 (short-chain dehydrogenase): enables, IBA
- wbpA (UDP-N-acetyl-d-glucosamine 6-dehydrogenase): enables, IEA

Further genes annotated to more specific terms (20):
- atuB (citronellol catabolism dehydrogenase)
- atuD (citronellyl-CoA dehydrogenase)
- cysG (siroheme synthase)
- fabI (NADH-dependent enoyl-ACP reductase)
- fadH1 (2,4-dienoyl-CoA reductase)
- fadH2 (2,4-dienoyl-CoA reductase)
- murB (UDP-N-acetylenolpyruvoylglucosamine reductase)
- PA0439 (dihydropyrimidine dehydrogenase)
- PA0440 (oxidoreductase)
- PA0559 (hypothetical protein)
- PA1535 (acyl-CoA dehydrogenase)
- PA1833 (oxidoreductase)
- PA2795 (tRNA-dihydrouridine synthase A)
- PA2909 (cobalt-precorrin-6x reductase)
- PA2950 (reductase)
- PA3129 (tRNA-dihydrouridine synthase C)
- PA4852 (hypothetical protein)
- PA4986 (oxidoreductase)
- PA5524 (short-chain dehydrogenase)
- speA
